Set: positive regulation of interleukin-13 production
Species: Homo sapiens
Database: Harmonizome dataset GO Biological Process Annotations
Description: Any process that activates or increases the frequency, rate, or extent of interleukin-13 production. (Gene Ontology, GO_0032736)
Link: http://amigo.geneontology.org/amigo/term/GO:0032736
Set type: biological process
Association: gene-biological process associations from curated gene annotations
Measurement: association by literature curation

Genes (9):
GATA3, HLA-E, IL33, IL4, IRF4, PAEP, PRKCZ, RARA, TNFSF4
